Set: MRPL27
Species: Homo sapiens
Database: Harmonizome dataset Pathway Commons Protein-Protein Interactions
Description: mitochondrial ribosomal protein L27. Mammalian mitochondrial ribosomal proteins are encoded by nuclear genes and help in protein synthesis within the mitochondrion. Mitochondrial ribosomes (mitoribosomes) consist of a small 28S subunit and a large 39S subunit. They have an estimated 75% protein to rRNA composition compared to prokaryotic ribosomes, where this ratio is reversed. Another difference between mammalian mitoribosomes and prokaryotic ribosomes is that the latter contain a 5S rRNA. Among different species, the proteins comprising the mitoribosome differ greatly in sequence, and sometimes in biochemical properties, which prevents easy recognition by sequence homology. This gene encodes a 39S subunit protein. [provided by RefSeq, Jul 2008] (NCBI Entrez Gene Database, 51264)
Link: http://www.ncbi.nlm.nih.gov/gene/51264
Set type: interacting protein
Association: protein-protein associations from low-throughput or high-throughput protein-protein interaction data
Measurement: association by data aggregation

Genes (264):
AARS2, AASS, ABCB7, ACAD9, ACADVL, ACOT9, AFG3L2, AGK, AIFM1, ALDH18A1, ALDH1B1, ALDH1L2, ALDH2, AP2M1, APC2, APLF, APP, ATAD3A, ATAD3B, ATP5F1A, ATP5F1B, ATP5F1C, ATP5MG, ATP5PB, ATP5PD,
C1QBP, CHCHD1, CHCHD2, CHCHD2P9, CLPX, COQ8A, COX4I1, CPT2, DAP3, DBT, DDX17, DDX28, DDX5, DHX30, DLD, DNAJA3, ECH1, ECI1, ERAL1, ERLIN2, ETFA, FARS2, FASTKD1, FASTKD2, FBL,
FLAD1, GADD45GIP1, GLDC, GLUD1, GRPEL1, GRSF1, GTPBP10, HADHA, HADHB, HARS2, HDHD5, HK1, HNF4A, HNRNPA0, HNRNPC, HNRNPCL1, HNRNPDL, HNRNPL, HNRNPR, HNRNPU, HSD17B10, HSPA1B, HSPA9, HSPD1, IGF2BP1,
IGF2BP2, ILF2, IMMT, ISCA1, KARS1, LETM1, LONP1, LRPPRC, MALSU1, MBL2, MCAT, MCCC2, MCU, ME2, METTL17, MMAB, MMUT, MOGS, MOV10, MRM1, MRM3, MRPL1, MRPL10, MRPL11, MRPL12,
MRPL13, MRPL14, MRPL15, MRPL16, MRPL17, MRPL18, MRPL19, MRPL2, MRPL20, MRPL21, MRPL22, MRPL23, MRPL24, MRPL28, MRPL3, MRPL32, MRPL37, MRPL38, MRPL39, MRPL4, MRPL40, MRPL41, MRPL43, MRPL44, MRPL46,
MRPL47, MRPL48, MRPL49, MRPL50, MRPL51, MRPL53, MRPL54, MRPL55, MRPL58, MRPL9, MRPS10, MRPS11, MRPS14, MRPS15, MRPS16, MRPS17, MRPS18A, MRPS18B, MRPS2, MRPS21, MRPS22, MRPS23, MRPS24, MRPS25, MRPS26,
MRPS27, MRPS28, MRPS30, MRPS31, MRPS34, MRPS35, MRPS5, MRPS6, MRPS7, MRPS9, MRRF, MTG1, MTIF2, MTPAP, MTRES1, NDUFA13, NDUFA9, NDUFAF3, NDUFS1, NDUFS2, NDUFS3, NDUFS8, NDUFV1, NGRN, NIPSNAP1,
NME4, NOA1, NONO, NSUN4, OAT, OXA1L, PABPC1, PABPC3, PARS2, PCCB, PDK3, PGAM5, PHB1, PHB2, PMPCA, PMPCB, PNPT1, POLDIP2, POLRMT, PRDX4, PRDX5, PRORP, PTCD1, PTCD3, PUS1,
PUSL1, PYCR2, RALY, RALYL, RARS2, RBFA, RCC1L, RIBC2, RPS11, RPS23, RPS24, RPS29, RPS4X, RPS7, RPS8, RPUSD3, RPUSD4, SARS2, SDHA, SERPINH1, SFXN1, SHMT2, SLC25A1, SLC25A10, SLC25A11,
SLC25A12, SLC25A13, SLC25A18, SLC25A3, SLC25A4, SLC25A5, SLC25A6, SLIRP, SRP14, SSBP1, STOML2, SUCLA2, SUCLG1, SUCLG2, SUMO1, SUPV3L1, SYNCRIP, TARS2, TEFM, TFAM, TFB1M, THNSL1, TIMM21, TMLHE, TOP1,
TRMT10C, TRUB2, TUFM, TWNK, UBC, UQCRC1, UQCRC2, UQCRFS1, VARS2, VDAC1, VDAC3, YARS2, YBX1, YME1L1
